COX5B (Saccharomyces cerevisiae): relations recorded in curated interaction databases

COX5B interacts with COA3 (IntAct/BioGRID) [PMID 21068384]; COX14 (BioGRID) [PMID 21068384]; COX20 (BioGRID) [PMID 27550809]; COX4 (BioGRID) [PMID 23864706, 27083394]; NAB2 (BioGRID) [PMID 19840948]; SSA2 (IntAct) [PMID 19536198].